Structure: P3/4L
Species: Caenorhabditis elegans
Database: Alliance of Genome Resources curated wild-type expression
Description: Postembryonic blast cells for ventral cord motorneurons, ventral hypodermis, vulva, male preanal ganglion; ventral hypodermis in L1
Identifier: WBbt:0004418
Parent terms: is a ventral cord blast cell

Genes expressed here (2):
- pax-3 (Paired box protein 3 homolog): (embryo Ce, in situ reporter) PMID:26953187
- plx-2 (Plexin-2): (Nematoda Life Stage, in situ reporter) PMID:22197242
